# vesicle-mediated transport to the plasma membrane

Organism: Macaca mulatta
Source: Gene Ontology annotations
Aspect: biological process
Evidence codes: IEA electronic annotation

The directed movement of substances to the plasma membrane in transport vesicles that fuse with the plasma membrane by exocytosis.

Genes annotated directly: involved in, IEA (6):
STX7, VAMP4, STX8, VAMP8, SEC16A, DEF6

Further genes annotated to more specific terms (111):
A0A1D5QGH4, ANK3, ANKRD27, ANKRD50, ARF6, ARFGEF2, ARFRP1, ARL4C, ATP6AP1, BLZF1, CCDC22, CCDC93, CEP19, CMTM6, COMMD1, DENND1A, DENND1B, DENND1C, DNAJC13, DYNC1LI1, EHBP1, EHBP1L1, EHD1, EHD2, EHD3,
EHD4, ENTR1, EXOC1, EXOC2, EXOC4, EXOC6, EXOC6B, EXOC8, GGA1, GGA2, GGA3, GOLGA4, GOLGA7, GOLPH3, GOLPH3L, GRIP1, GRIP2, HGS, LLGL1, LLGL2, LMTK2, LRRC7, MICALL1, NSF, NSG1,
OPTN, PHAF1, PREPL, PTPN23, RAB10, RAB11A, RAB11B, RAB11FIP3, RAB11FIP4, RAB12, RAB13, RAB14, RAB17, RAB26, RAB27A, RAB31, RAB34, RAB35, RAB7A, RAB8A, RAB8B, RABEP1, SACM1L, SEC23A, SNAP23,
SNAP47, SNF8, SNX12, SNX17, SNX27, SNX3, SNX30, SNX31, SNX4, SNX7, SORL1, SORT1, SPTBN1, STEAP2, STX16, STX3, STXBP5, STXBP5L, SYS1, VAMP5, VAMP7, VPS13B, VPS26A, VPS26C, VPS29,
VPS35, VPS35L, VPS39, VPS50, VPS51, VPS52, VPS53, VPS54, VTI1A, WASHC1, WIPF3

Identifier: GO:0098876
Parent terms: is a vesicle-mediated transport; is a localization within membrane
Child terms with annotated genes: Golgi to plasma membrane transport (43); endocytic recycling (73); neurotransmitter receptor transport to plasma membrane (13)
